SW948
Homo sapiens, Harmonizome dataset CCLE Cell Line Gene Mutation Profiles

Set type: cell line
Association: gene-cell line associations by mutation of gene in cell line
Measurement: gene mutation by hybrid capture sequencing

Genes (106):
- RUNX2 (RUNX family transcription factor 2)
- AKAP12 (A-kinase anchoring protein 12)
- PIP5K1B (phosphatidylinositol-4-phosphate 5-kinase type 1 beta)
- RPS6KA2 (ribosomal protein S6 kinase A2)
- PDZRN4 (PDZ domain containing ring finger 4)
- SSU72 (SSU72 homolog, RNA polymerase II CTD phosphatase)
- PAX3 (paired box 3)
- LRP1 (LDL receptor related protein 1)
- MAMDC4 (MAM domain containing 4)
- FGFR3 (fibroblast growth factor receptor 3)
- PTK7 (protein tyrosine kinase 7 (inactive))
- SMAD4 (SMAD family member 4)
- CTNNA2 (catenin alpha 2)
- BTG1 (BTG anti-proliferation factor 1)
- AKAP6 (A-kinase anchoring protein 6)
- FN1 (fibronectin 1)
- NR3C1 (nuclear receptor subfamily 3 group C member 1)
- EHBP1 (EH domain binding protein 1)
- KMT2C (lysine methyltransferase 2C)
- CARS1 (cysteinyl-tRNA synthetase 1)
- EPHB6 (EPH receptor B6)
- MAP3K1 (mitogen-activated protein kinase kinase kinase 1)
- SERPINB4 (serpin family B member 4)
- MAML3 (mastermind like transcriptional coactivator 3)
- FRK (fyn related Src family tyrosine kinase)
- CEP43 (centrosomal protein 43)
- PPP1R3A (protein phosphatase 1 regulatory subunit 3A)
- NCAM1 (neural cell adhesion molecule 1)
- ADAM28 (ADAM metallopeptidase domain 28)
- SMAD7 (SMAD family member 7)
- RECQL4 (RecQ like helicase 4)
- APC (APC regulator of Wnt signaling pathway)
- BCL3 (BCL3 transcription coactivator)
- KIAA1549 (KIAA1549)
- ADARB2 (adenosine deaminase RNA specific B2 (inactive))
- EIF4E (eukaryotic translation initiation factor 4E)
- BMP4 (bone morphogenetic protein 4)
- CUBN (cubilin)
- TACC3 (transforming acidic coiled-coil containing protein 3)
- ITPR2 (inositol 1,4,5-trisphosphate receptor type 2)
- CXCL12 (C-X-C motif chemokine ligand 12)
- PIK3C2G (phosphatidylinositol-4-phosphate 3-kinase catalytic subunit type 2 gamma)
- MAP3K14 (mitogen-activated protein kinase kinase kinase 14)
- VEGFC (vascular endothelial growth factor C)
- GUCY2C (guanylate cyclase 2C)
- CDKL3 (cyclin dependent kinase like 3)
- CTBP2 (C-terminal binding protein 2)
- ANAPC5 (anaphase promoting complex subunit 5)
- PRKDC (protein kinase, DNA-activated, catalytic subunit)
- TAL2 (TAL bHLH transcription factor 2)
- TTN (titin)
- PORCN (porcupine O-acyltransferase)
- PDE4DIP (phosphodiesterase 4D interacting protein)
- AAK1 (AP2 associated kinase 1)
- ZNF423 (zinc finger protein 423)
- MSH3 (mutS homolog 3)
- ARID1A (AT-rich interaction domain 1A)
- BCR (BCR activator of RhoGEF and GTPase)
- MAP2K7 (mitogen-activated protein kinase kinase 7)
- ZNF276 (zinc finger protein 276)
- DCLK1 (doublecortin like kinase 1)
- ETV1 (ETS variant transcription factor 1)
- CARD9 (caspase recruitment domain family member 9)
- RHOA (ras homolog family member A)
- TNFAIP3 (TNF alpha induced protein 3)
- CYP19A1 (cytochrome P450 family 19 subfamily A member 1)
- PBX1 (PBX homeobox 1)
- NR1H2 (nuclear receptor subfamily 1 group H member 2)
- DAPK3 (death associated protein kinase 3)
- MRE11 (MRE11 double strand break repair nuclease)
- CDC42BPB (CDC42 binding protein kinase beta)
- EP300 (EP300 lysine acetyltransferase)
- EPHA3 (EPH receptor A3)
- MBIP (MAP3K12 binding inhibitory protein 1)
- NOTCH4 (notch receptor 4)
- FLNC (filamin C)
- CACNB2 (calcium voltage-gated channel auxiliary subunit beta 2)
- ALPK1 (alpha kinase 1)
- RPTOR (regulatory associated protein of MTOR complex 1)
- AKAP9 (A-kinase anchoring protein 9)
- ADAM17 (ADAM metallopeptidase domain 17)
- MYO3A (myosin IIIA)
- LDLR (low density lipoprotein receptor)
- FLI1 (Fli-1 proto-oncogene, ETS transcription factor)
- PASK (PAS domain containing serine/threonine kinase)
- HIP1 (huntingtin interacting protein 1)
- CHD1 (chromodomain helicase DNA binding protein 1)
- HIF1A (hypoxia inducible factor 1 subunit alpha)
- ADGRG4 (adhesion G protein-coupled receptor G4)
- ILK (integrin linked kinase)
- PIK3CA (phosphatidylinositol-4,5-bisphosphate 3-kinase catalytic subunit alpha)
- BOK (BCL2 family apoptosis regulator BOK)
- RIOK1 (RIO kinase 1)
- ATRX (ATRX chromatin remodeler)
- CLTCL1 (clathrin heavy chain like 1)
- GRIA3 (glutamate ionotropic receptor AMPA type subunit 3)
- EGF (epidermal growth factor)
- PI4KB (phosphatidylinositol 4-kinase beta)
- KRAS (KRas proto-oncogene, GTPase)
- TMPO (thymopoietin)
- PARP1 (poly(ADP-ribose) polymerase 1)
- ATM (ATM serine/threonine kinase)
- PGGT1B (protein geranylgeranyltransferase type I subunit beta)
- TRPS1 (transcriptional repressor GATA binding 1)
- SLC6A8 (solute carrier family 6 member 8)
- LATS2 (large tumor suppressor kinase 2)
